# encephalopathy, progressive, early-onset, with brain edema and/or leukoencephalopathy, 1

Organism: Homo sapiens
Source: GenCC gene-disease validity submissions

Genes (1):
- NAXE (NAD(P)HX epimerase): strong (autosomal recessive, PanelApp Australia) PMID:27122014 PMID:27616477; strong (autosomal recessive, G2P) PMID:27616477; supportive (autosomal recessive, Orphanet) PMID:27122014 PMID:27616477

Identifier: MONDO:0020781
